GO term: cytoskeletal motor activator activity
Species: Mus musculus
Database: Gene Ontology annotations
Description: Binds to and increases the activity of a motor protein.
Identifier: GO:0140660
Parent terms: is a cytoskeletal motor regulator activity; is a molecular function activator activity
Aspect: molecular function
Evidence codes: NAS non-traceable author statement

Complexes and other annotated entities (1):
- Cytoplasmic dynein complex, variant 1: enables, NAS PMID:24986880
